regulation of protein complex disassembly
Mus musculus, miEAA, miRPathDB GO Biological process mature

microRNAs (4):
mmu-miR-466o-5p, mmu-miR-466b-5p, mmu-miR-1306-5p, mmu-miR-466c-5p
